CD4 T Cell memory - Bone Marrow
Homo sapiens, Enrichr library HuBMAP ASCTplusB augmented 2022

Set type: marker genes of a cell type
Resource: https://hubmapconsortium.github.io/ccf-asct-reporter/

Genes (118):
ANXA2 ATXN7L3 BCL11B BRPF3 BTBD6 CD2 CD247 CD3D CD3E CD5 CD6 CD7 CD8A CD8B CDC25B CDKN1A CENPB CHMP4B CRIP1 CTLA4 CTSZ DNAJB2 DNAJC5 DTHD1 EHBP1L1
ELL EOMES FAM219A FURIN GNLY GZMK GZMM HIRA HS1BP3 ICOS IFI6 IL2 IL2RB IL4R ITPRIP JAKMIP1 JAZF1 KCTD2 LCK LGALS3 LSM14B MAL MIDN MYO1C NACC1
NELL2 NFE2L1 NME1 NOP9 ODC1 ORMDL3 OSBPL11 PANX1 PBX2 PDZD8 PGAP6 PHF13 PHF2 PLBD2 PLEC POFUT2 PPP1R12C PPP1R9B PPP3R1 PRF1 PRKACA PSAT1 PTPRJ PYCR1 RAB35
RARA RELB RETSAT SH3BP1 SH3BP5L SIPA1L1 SIRPG SKI SLC25A25 SLC30A1 SLC39A7 SLC45A4 SMPD1 SNX18 SOCS1 STAT1 STS TADA2B TAF5L TBX21 TECPR2 THEMIS TMEM120A TMEM63B TNF
TRAC TRAF1 TRAM2 TRAPPC10 TRAT1 TRBC1 TRIM62 UBASH3A VEGFA WARS1 ZAP70 ZBTB7B ZC3H12A ZDHHC18 ZDHHC5 ZNF646 ZNF710 ZNF831
